Gene set: TG(24:1(15Z)/18:3(9Z,12Z,15Z)/22:6(4Z,7Z,10Z,13Z,16Z,19Z))
Species: Homo sapiens
Database: Harmonizome dataset HMDB Metabolites of Enzymes
Link: http://www.hmdb.ca/metabolites/HMDB52299
Set type: metabolite
Association: protein-metabolite associations by manual literature curation
Measurement: association by literature curation

Genes (34):
- CPT1A (carnitine palmitoyltransferase 1A)
- CPT1B (carnitine palmitoyltransferase 1B)
- LPL (lipoprotein lipase)
- DGAT2 (diacylglycerol O-acyltransferase 2)
- APOB (apolipoprotein B)
- CD36 (CD36 molecule (CD36 blood group))
- CETP (cholesteryl ester transfer protein)
- P4HB (prolyl 4-hydroxylase subunit beta)
- APOA4 (apolipoprotein A4)
- LIPE (lipase E, hormone sensitive type)
- CEL (carboxyl ester lipase)
- MOGAT2 (monoacylglycerol O-acyltransferase 2)
- PNPLA4 (patatin like domain 4, phospholipase and triacylglycerol lipase)
- SLC27A1 (solute carrier family 27 member 1)
- PNLIPRP1 (pancreatic lipase related protein 1)
- APOE (apolipoprotein E)
- PNLIP (pancreatic lipase)
- LIPA (lipase A, lysosomal acid type)
- LIPF (lipase F, gastric type)
- MOGAT3 (monoacylglycerol O-acyltransferase 3)
- MOGAT1 (monoacylglycerol O-acyltransferase 1)
- LIPC (lipase C, hepatic type)
- PNPLA3 (patatin like domain 3, 1-acylglycerol-3-phosphate O-acyltransferase)
- APOA1 (apolipoprotein A1)
- APOA5 (apolipoprotein A5)
- CES1 (carboxylesterase 1)
- LIPG (lipase G, endothelial type)
- CPT2 (carnitine palmitoyltransferase 2)
- MGLL (monoglyceride lipase)
- PNLIPRP2 (pancreatic lipase related protein 2 (gene/pseudogene))
- PLB1 (phospholipase B1)
- MTTP (microsomal triglyceride transfer protein)
- APOC3 (apolipoprotein C3)
- DGAT1 (diacylglycerol O-acyltransferase 1)
